Organism: Sus scrofa
Source: Gene Ontology annotations
Aspect: cellular component
Evidence codes: IBA biological aspect of ancestor; IEA electronic annotation; ISS sequence or structural similarity

Genes annotated directly (2):
- BET1 (Bet1 golgi vesicular membrane trafficking protein): part of, IEA
- ANGEL1 (angel homolog 1): located in, ISS; IEA

Genes annotated directly: located in, IEA (19):
AZIN2, B3GAT3, BCL9, COG3, FKTN, GBF1, GOLGA5, GOSR1, IFT20, LIMK2, PIK3R1, RAB30, RAB3GAP1, RETREG1, SCYL1, TMED5, TRIP11, YIPF6, YIPF7

Genes annotated directly: is active in, IBA (4):
- GOLGB1 (golgin B1)
- KDELR2 (KDEL endoplasmic reticulum protein retention receptor 2)
- MAP6 (microtubule associated protein 6)
- TRAPPC6A (trafficking protein particle complex subunit 6A)

Genes annotated directly: is active in, IBA | located in, IEA (5):
KDELR1, GOLGA2, LRPAP1, AKAP9, MAP6D1

Further genes annotated to more specific terms (7):
- BOK (BCL2 family apoptosis regulator BOK)
- PLEKHA8 (pleckstrin homology domain containing A8)
- PMEL (premelanosome protein)
- RAB18 (RAB18, member RAS oncogene family)
- RAB43 (RAB43, member RAS oncogene family)
- TRAPPC3 (trafficking protein particle complex subunit 3)
- TRAPPC3L (trafficking protein particle complex subunit 3L)

GO term: cis-Golgi network
The network of interconnected tubular and cisternal structures located at the convex side of the Golgi apparatus, which abuts the endoplasmic reticulum.
Identifier: GO:0005801
Synonyms: cis Golgi network
Parent terms: is a intracellular membrane-bounded organelle; part of Golgi apparatus
Child terms with annotated genes: cis-Golgi network membrane (8)
